# IL2 (interleukin 2)

Organism: Homo sapiens
Source: TransmiR v3, literature

Activated microRNAs (1):
- hsa-mir-182: PMID 20935646
